Intestinal schistosomiasis
Homo sapiens, DisGeNET, all sources

UMLS: C0242497
Class: Disease or Syndrome

Score 0.3 or more (3):
- NOS2 (nitric oxide synthase 2)
- SOD1 (superoxide dismutase 1)
- TLR9 (toll like receptor 9)

Score below 0.1, mostly text-mined (5):
FBN2, IL10, PON1, SEA, THBS2
